Organism: Rattus norvegicus
Source: Rat Genome Database disease ontology annotations
Further genes annotated only to more specific terms: 10580
Evidence codes: ISO sequence orthology

Genes annotated directly (26):
- Areg (amphiregulin): ISO from CTD PMID:15342401
- Bap1 (BRCA1 associated deubiquitinase 1): ISO from CTD PMID:25231345
- Bcl2 (BCL2, apoptosis regulator): ISO from CTD PMID:18566236
- Bcl2l1 (Bcl2-like 1): ISO from CTD PMID:18566236
- Cebpa (CCAAT/enhancer binding protein alpha): ISO from CTD PMID:17510391
- Csf3 (colony stimulating factor 3): ISO from CTD PMID:7692001
- Dpyd (dihydropyrimidine dehydrogenase): ISO from CTD PMID:19020767
- Egfr (epidermal growth factor receptor): ISO from CTD PMID:12942316; ISO PMID:16467544
- Ercc2 (ERCC excision repair 2, TFIIH core complex helicase subunit): severity, ISO PMID:26659720
- Fat1 (FAT atypical cadherin 1): ISO from CTD PMID:23354438
- Gpx1 (glutathione peroxidase 1): ISO from CTD PMID:15557674
- Grp (gastrin releasing peptide): ISO from CTD PMID:15342401
- Mal (mal, T-cell differentiation protein): ISO from CTD PMID:19445022
- Mapk1 (mitogen activated protein kinase 1): ISO from CTD PMID:15342401
- Mapk3 (mitogen activated protein kinase 3): ISO from CTD PMID:15342401
- Mmp1 (matrix metallopeptidase 1): ISO PMID:19843588
- Pramex1 (PRAME like, X-linked 1): ISO from CTD PMID:16179254
- Rad51 (RAD51 recombinase): ISO from CTD PMID:22613844
- Rarb (retinoic acid receptor, beta): ISO from CTD PMID:17549354
- Srsf2 (serine and arginine rich splicing factor 2): ISO PMID:21764905
- Stat6 (signal transducer and activator of transcription 6): ISO from CTD PMID:21765211
- Tgfa (transforming growth factor alpha): ISO from CTD PMID:15342401
- Tyms (thymidylate synthetase): ISO from CTD PMID:19020767
- Urod (uroporphyrinogen decarboxylase): ISO from CTD PMID:21270338
- Vegfa (vascular endothelial growth factor A): ISO from CTD PMID:16499871
- Xrcc3 (X-ray repair cross complementing 3): ISO from CTD PMID:22613844

Disease: Head and Neck Neoplasms
Soft tissue tumors or cancer arising from the mucosal surfaces of the LIP; oral cavity; PHARYNX; LARYNX; and cervical esophagus. Other sites included are the NOSE and PARANASAL SINUSES; SALIVARY GLANDS; THYROID GLAND and PARATHYROID GLANDS; and MELANOMA and non-melanoma skin cancers of the head and neck. (from Holland et al., Cancer Medicine, 4th ed, p1651)
Identifier: DOID:9006169
Synonyms: head, neck neoplasms; Head Neoplasms; Neck Neoplasms; UADT Neoplasm; UADT Neoplasms; upper aerodigestive tract neoplasm
Parent terms: is a Neoplasms by Site
Child terms with annotated genes: head and neck cancer (1947); Esophageal Neoplasms (5574); Parathyroid Neoplasms (4); Thyroid Neoplasms (8329); Otorhinolaryngologic Neoplasms (249); Facial Neoplasms (8); Mouth Neoplasms (259)
